Organism: Drosophila melanogaster
Source: Alliance of Genome Resources disease annotations
Evidence codes: IEA electronic annotation

Associated genes (78):
- Adk3 (Adenosine kinase 3): marker via orthology, IEA based on ADK (Hsa)
- foxo (forkhead box, sub-group O): marker via orthology, IEA based on FOXO3 (Hsa)
- Nos (Nitric oxide synthase): marker via orthology, IEA based on Nos1 (Rno)
- Drip (drip): implicated via orthology, IEA based on AQP4 (Hsa)
- CG10226 (uncharacterized protein): implicated via orthology, IEA based on Abcb1b (Rno)
- hh (hedgehog): marker via orthology, IEA based on SHH (Hsa), Shh (Rno)
- 14-3-3zeta (14-3-3zeta): marker via orthology, IEA based on YWHAQ (Hsa), YWHAZ (Hsa)
- CG17140 (uncharacterized protein): marker via orthology, IEA based on Vdac2 (Rno)
- CG17528 (uncharacterized protein): marker via orthology, IEA based on DCX (Hsa)
- clumsy (clumsy): marker via orthology, IEA based on GRIK5 (Hsa), Grik5 (Rno)
- Adk2 (Adenosine kinase 2): marker via orthology, IEA based on ADK (Hsa), Adk (Rno)
- kay (kayak): marker via orthology, IEA based on Fos (Rno)
- Gdh (Glutamate dehydrogenase): marker via orthology, IEA based on Glud1 (Rno)
- Gs2 (Glutamine synthetase 2): marker via orthology, IEA based on GLUL (Hsa) | implicated via orthology, IEA based on Glul (Mmu), Glul (Rno)
- comt (comatose): marker via orthology, IEA based on Nsf (Rno)
- pk (prickle): implicated via orthology, IEA based on Prickle1 (Rno)
- nec (necrotic): marker via orthology, IEA based on Agt (Rno)
- sNPF-R (short neuropeptide F receptor): marker via orthology, IEA based on NPY1R (Hsa), NPY2R (Hsa)
- Spn28B (Serpin 28B): marker via orthology, IEA based on Agt (Rno)
- Spn47C (Serpin 47C): marker via orthology, IEA based on Agt (Rno)
- Ak2 (Adenylate kinase 2): marker via orthology, IEA based on Ak2 (Rno)
- alphaSnap (alpha Soluble NSF attachment protein): marker via orthology, IEA based on NAPA (Hsa)
- Src42A (Src oncogene at 42A): marker via orthology, IEA based on Fyn (Rno)
- Dysb (Dysbindin): marker via orthology, IEA based on DTNBP1 (Hsa), Dtnbp1 (Rno)
- HDAC1 (Histone deacetylase 1): marker via orthology, IEA based on HDAC2 (Hsa)
- Act88F (Actin 88F): marker via orthology, IEA based on Actb (Rno)
- Spn88Eb (Serpin 88Eb): marker via orthology, IEA based on Agt (Rno)
- GluRIIB (Glutamate receptor IIB): marker via orthology, IEA based on GRIK5 (Hsa), Grik5 (Rno)
- Act5C (Actin 5C): marker via orthology, IEA based on Actb (Rno)
- CG17139 (uncharacterized protein): marker via orthology, IEA based on Vdac2 (Rno)
- Ptp99A (Protein tyrosine phosphatase 99A): marker via orthology, IEA based on Ptprz1 (Rno)
- homer (homer): implicated via orthology, IEA based on Homer1 (Rno) | marker via orthology, IEA based on Homer2 (Rno)
- Nmdar2 (NMDA receptor 2): marker via orthology, IEA based on GRIN2B (Hsa)
- tau (tau): implicated via orthology, IEA based on MAPT (Hsa)
- Ih (I[[h]] channel): marker via orthology, IEA based on HCN1 (Hsa), Hcn1 (Rno)
- Spn42Dd (Serpin 42Dd): marker via orthology, IEA based on Agt (Rno)
- cac (cacophony): marker via orthology, IEA based on Cacna1a (Rno)
- bib (big brain): implicated via orthology, IEA based on AQP4 (Hsa)
- dlg1 (discs large 1): marker via orthology, IEA based on Dlg4 (Rno)
- Gs1 (Glutamine synthetase 1): marker via orthology, IEA based on GLUL (Hsa) | implicated via orthology, IEA based on Glul (Mmu), Glul (Rno)
- Act87E (Actin 87E): marker via orthology, IEA based on Actb (Rno)
- Mdr65 (Multi drug resistance 65): implicated via orthology, IEA based on Abcb1b (Rno)
- Spn28F (Serpin 28F): marker via orthology, IEA based on Agt (Rno)
- porin (porin): marker via orthology, IEA based on Vdac2 (Rno)
- Porin2 (Porin2): marker via orthology, IEA based on Vdac2 (Rno)
- Spn27A (Serpin 27A): marker via orthology, IEA based on Agt (Rno)
- Dronc (Death regulator Nedd2-like caspase): marker via orthology, IEA based on CASP2 (Hsa)
- esn (espinas): implicated via orthology, IEA based on Prickle1 (Rno)
- Mdr49 (Multi drug resistance 49): implicated via orthology, IEA based on Abcb1b (Rno)
- Cyfip (Cytoplasmic FMR1 interacting protein): marker via orthology, IEA based on CYFIP1 (Hsa), Cyfip1 (Rno)
- Mdr50 (Multi drug resistance 50): implicated via orthology, IEA based on Abcb1b (Rno)
- GluRIIE (Glutamate receptor IIE): marker via orthology, IEA based on GRIK5 (Hsa), Grik5 (Rno)
- Spn53F (Serpin 53F): marker via orthology, IEA based on Agt (Rno)
- Adk1 (Adenosine kinase 1): marker via orthology, IEA based on ADK (Hsa), Adk (Rno)
- Eglp2 (Entomoglyceroporin 2): implicated via orthology, IEA based on AQP4 (Hsa)
- Cdc42 (Cell division cycle 42): marker via orthology, IEA based on Cdc42 (Rno)
- VGAT (Vesicular GABA Transporter): implicated via orthology, IEA based on Slc32a1 (Mmu)
- Spn31A (Serpin 31A): marker via orthology, IEA based on Agt (Rno)
- NPFR (Neuropeptide F receptor): marker via orthology, IEA based on NPY1R (Hsa)
- Act79B (Actin 79B): marker via orthology, IEA based on Actb (Rno)
- Eglp4 (Entomoglyceroporin 4): implicated via orthology, IEA based on AQP4 (Hsa)
- Spn88Ea (Serpin 88Ea): marker via orthology, IEA based on Agt (Rno)
- Gat (GABA transporter): marker via orthology, IEA based on SLC6A1 (Hsa), Slc6a1 (Rno)
- Act42A (Actin 42A): marker via orthology, IEA based on Actb (Rno)
- Eglp1 (Entomoglyceroporin 1): implicated via orthology, IEA based on AQP4 (Hsa)
- Spn28Da (Serpin 28Da): marker via orthology, IEA based on Agt (Rno)
- CG31495 (uncharacterized protein): marker via orthology, IEA based on Nsf (Rno)
- Grik (grik): marker via orthology, IEA based on GRIK5 (Hsa), Grik5 (Rno)
- Sh (Shaker): implicated via orthology, IEA based on Kcna1 (Mmu)
- CG15537 (uncharacterized protein): marker via orthology, IEA based on Crhbp (Rno)
- hts (hu li tai shao): marker via orthology, IEA based on Add1 (Rno)
- Hk (Hyperkinetic): implicated via orthology, IEA based on KCNAB1 (Hsa)
- Act57B (Actin 57B): marker via orthology, IEA based on Actb (Rno)
- Spn38F (Serpin 38F): marker via orthology, IEA based on Agt (Rno)
- Spn42Dc (Serpin 42Dc): marker via orthology, IEA based on Agt (Rno)
- mTor (mechanistic Target of rapamycin): implicated via orthology, IEA based on Mtor (Rno)
- Spn55B (Serpin 55B): marker via orthology, IEA based on Agt (Rno)
- Spn43Aa (Serpin 43Aa): marker via orthology, IEA based on Agt (Rno)

Further genes annotated to more specific terms (12):
CG8563 CG8539 CG2915 CG3097 CG17633 CG42264 CG8560 CG4408 CG4017 CG8562 CG32379 CG18417

Disease: temporal lobe epilepsy
A focal epilepsy that is characterized by recurrent, unprovoked focal seizures that originate in the temporal lobe of the brain and last about one or two minutes.
Identifier: DOID:3328
Synonyms: childhood benign psychomotor epilepsy; familial temporal epilepsy; familial temporal lobe epilepsy; lateral temporal epilepsy; temporal lobe epilepsies; TLE
Parent terms: is a focal epilepsy
Child terms with annotated genes: familial temporal lobe epilepsy 3 (4); familial temporal lobe epilepsy 5 (12)
